# PD226252

Organism: Homo sapiens
Source: Probes & Drugs

Targets (7):
- RORC (RAR related orphan receptor C): biochemical pActivity 4.55
- MEN1 (menin 1): biochemical pActivity 5.0
- MAPT (microtubule associated protein tau): biochemical pActivity 5.1
- XBP1 (X-box binding protein 1): biochemical pActivity 5.0
- LMNA (lamin A/C): biochemical pActivity 4.7
- KMT2A (lysine methyltransferase 2A): biochemical pActivity 5.0
- HTT (huntingtin): biochemical pActivity 4.9
